Organism: Saccharomyces cerevisiae S288C
Source: Gene Ontology annotations
Aspect: molecular function
Evidence codes: IBA biological aspect of ancestor; IDA direct assay; IEA electronic annotation; IMP mutant phenotype; NAS non-traceable author statement

Genes annotated directly (16):
- EXO70 (GTP-Rho binding exocyst subunit EXO70): enables, IDA PMID:17717527; IEA
- SPO20 (Spo20p): enables, IDA PMID:14742704
- STE5 (Ste5p): enables, IDA PMID:16847350
- SEC3 (GTP-Rho binding exocyst subunit SEC3): enables, IDA PMID:18195105; IBA
- RGD1 (GTPase-activating protein RGD1): enables, IDA PMID:21215255; IDA PMID:25620000
- OPY1 (Opy1p): enables, IDA PMID:22562153
- ROM2 (Rho family guanine nucleotide exchange factor ROM2): enables, IDA PMID:12015967
- SSO1 (syntaxin): enables, IDA PMID:19502581
- NUM1 (Num1p): enables, IDA PMID:15023338
- PFY1 (profilin): enables, IDA PMID:8247001; IMP PMID:8247001
- AVO1 (Avo1p): enables, IDA PMID:19144819; IBA
- SLM1 (phosphatidylinositol 4,5-bisphosphate-binding protein): enables, IDA PMID:15689497; IDA PMID:21119626
- KCC4 (serine/threonine protein kinase): enables, IDA PMID:21145462
- SNR191 (ncRNA): enables, IDA PMID:40863722
- GIC2 (Gic2p): enables, IDA PMID:18387956; IMP PMID:18387956
- KES1 (oxysterol-binding protein KES1): enables, IMP PMID:11916983

Genes annotated directly: enables, IBA (5):
- BZZ1 (Bzz1p)
- SHO1 (osmosensor SHO1)
- SLA1 (cytoskeletal protein-binding protein SLA1)
- YAP1801 (Yap1801p)
- YAP1802 (Yap1802p)

Complexes and other annotated entities (1):
- Exocyst complex: enables, NAS PMID:18195105

GO term: phosphatidylinositol-4,5-bisphosphate binding
Binding to phosphatidylinositol-4,5-bisphosphate, a derivative of phosphatidylinositol in which the inositol ring is phosphorylated at the 4' and 5' positions.
Identifier: GO:0005546
Synonyms: 1-phosphatidyl-1D-myo-inositol 4,5-bisphosphate binding; phosphatidylinositol 4,5-bisphosphate binding; PtdIns(4,5)P2 binding
Parent terms: is a phosphatidylinositol phosphate binding; is a phosphatidylinositol bisphosphate binding
